IKZF4 (Homo sapiens): relations recorded in MSigDB transcription factor motif sets

IKZF4 has its expression controlled by CEBPA; FOXF2; FOXO1; FOXO3; FOXO4; GATA1; KLF12; LEF1; MAZ; NR3C1; SP1; STAT1; STAT4; STAT5A.